Organism: Homo sapiens
Source: Harmonizome dataset TargetScan Predicted Conserved microRNA Targets
Set type: microRNA
Association: target gene-microRNA associations predicted using conserved miRNA seed sequences
Measurement: association by computational motif search

Genes (631):
MKLN1, SMAD7, LMTK2, GRHL3, ADCYAP1, C9orf72, ATP8B2, TEX14, ATG16L1, TMEFF2, BEND3, PLXNA2, TMEM108, TTYH3, PLS1, NUMB, SCAMP5, ARK2N, MINAR1, CREB5, ST18, PARD3B, RBMS2, TRAPPC3, CLDN10,
OTX2, TRPC1, CPEB4, SLC36A3, SFMBT2, RREB1, SP3, CHD7, DCTN6, RAPGEF6, KLHL29, LCORL, ZFX, BAZ2B, TBX5, NCOA5, HS3ST1, NUP35, ACVR1C, PPP1R12B, NETO1, ITPKB, HIVEP2, CCNA2, TEC,
PBRM1, DCAF12L1, PTGFRN, SLC26A4, CBX8, ELOA, FBXO34, ARID2, NDFIP2, ADM, PARG, PTX3, ZZZ3, PROSER2, SLC2A13, STAT3, NUDT21, RAPGEF2, SNAI1, PLEKHM2, CASK, YY1, HMGB1, RORA, DENND10,
LSAMP, SYNPR, SLC34A2, LDLRAD4, TEAD1, RAI14, TRERF1, DPYSL2, RERE, COPS7B, VCL, SASH1, TENT4A, CDK14, FGF7, ERC1, EYA3, GRIA2, CBX4, STIMATE, TIGAR, SAMD4A, ATP11B, RAI1, SYN2,
ZC3H12C, UPK1B, VAT1L, SERBP1, CPSF6, NFKBIZ, PBX3, YAF2, ANKRD44, APPBP2, KLF6, SLC25A42, ARHGAP24, PRKAR2B, PHF6, MYLIP, WWC1, LUZP2, ST6GAL2, TNRC6B, OLFML1, OR51E2, ETS1, CDK13, PCBP2,
WNT7B, EEF1AKMT2, SLC8A1, CSF2, SIRAL1, CBX3, GLCE, STARD13, FBXW11, ARID4B, RCC2, PPM1H, RPS6KA3, GLIS3, MMP14, IP6K1, PJA2, IRS1, LPCAT4, UNC5A, MAP3K12, MAGI3, AHCTF1, NAMPT, TMTC1,
DTNA, FGFR2, DSEL, NTRK2, NFIB, DOCK8, IL4, FBXL20, NCOA1, ZER1, BOC, HDAC1, KLHL5, RAB1A, VANGL2, BDNF, FZD2, SLIT3, USP6NL, WNT11, NTF3, CAPN12, MGA, SNRPF, CPEB3,
FBXO42, SPATA6, SF1, TBX18, ZDBF2, TMEM170B, ABHD13, NRG1, POU2F1, BHLHE40, ETV5, CHRDL2, SYP, SUSD6, NMT1, FMNL2, RAD23B, LZTS3, SMAD6, DRC11, MNX1, GRAMD1B, SRPRA, RGCC, MCMBP,
TAFA5, BTF3L4, TNFRSF10B, VAMP2, NPTX2, WSB1, CD200, CEBPB, CNTN4, TCEAL1, SENP3, ABLIM3, OSBPL3, STXBP1, TEAD3, KLHL9, PTF1A, OLIG3, FOXF1, TRIM9, KDM6A, ATP1B2, DLX3, WNT5B, SMPX,
ZIC1, PCDH8, NAA25, CNEP1R1, ATN1, PLPP3, TIAM1, DACT1, RHEB, BTG2, ARHGAP39, MTDH, C21orf91, SP1, NRDE2, ZC3H6, HTRA2, PRRC2C, DUSP8, SAV1, FOXD3, CYBRD1, KIT, FOXQ1, GFPT1,
CD47, FZD1, SAR1B, RANBP9, UBE2H, C1orf21, FBRS, DNAL4, RIPOR2, PDPK1, SNTB2, BSDC1, GATA2, NTN1, KLF5, POU3F2, ARFGEF2, PRDM4, CNTNAP1, PRUNE2, ENSA, CTNNBIP1, ST8SIA4, PARD6G, PTK2,
HMGA2, RGMB, RNF44, SETDB2, BCL9L, DLG3, ZFP36, EFNA2, PRR12, TGFBR2, MCFD2, CADM4, TPPP, ACTN4, SLC24A2, PRIMA1, SMAD2, FAM162B, PDZD2, ZBTB34, SH3GLB1, AUH, PCDH19, LHX1, LRP6,
SERPINB2, MEX3C, STARD9, CALN1, HERC3, UBE2I, LRCH1, GORAB, KIAA0753, TAF4, SKAP2, SVIL, WDR31, FHDC1, ARHGAP32, LOXL3, ARHGAP5, CHD2, PPP6R1, NEXMIF, EIF4G2, IGF1R, LRRC4, MYT1, BACH2,
ETV6, KSR2, CEP97, ELMO2, RNF214, MCAM, AFF1, ZDHHC20, TNRC18, AGFG1, IGSF3, IQCK, RANBP10, ZFHX4, KPNA6, RHOBTB2, TMEM100, SLC25A3, PTPRB, HUWE1, ZNF592, CNOT2, WHRN, LDLR, G6PC1,
HNF4G, SYNGAP1, SOX7, MEX3D, FGF9, MYH9, CDS2, PCNX1, TUBGCP3, SKIL, LARP1, HOXA11, PPFIBP1, C12orf75, INPP5A, DEPDC1, FLT1, ATF1, KDR, SCN2B, TXNDC17, STAG2, FZD5, PCDH10, MED13L,
KDM7A, HSDL2, HEXIM1, TRIOBP, UBR2, PIK3IP1, PLXND1, KDM2A, UBE2B, CDKN1C, SOX21, ETF1, RC3H1, ZFHX3, HBEGF, CYCS, PPFIA1, MEX3B, OSBP2, PLAGL2, BTG3, PPIL4, TTC17, SCAI, KRIT1,
LRRFIP2, FZD8, IQSEC1, ZDHHC21, PPARGC1B, LRRTM2, MGAT4A, MIER1, KMT2D, ETS2, CDK19, NAA15, RASSF8, H3-3B, ZBTB43, NDFIP1, GAD1, RGL1, PPP1R3F, RNF138, ARHGAP42, MAB21L1, SNX2, NDST3, EXTL3,
RNF182, MTMR12, KLF3, IGF1, MYH10, RECK, TNS1, TCF4, ZDHHC5, ZNF384, ANKIB1, SOS1, BEND4, JKAMP, AFF4, NEMF, HACE1, ARHGAP35, FOXP2, ATP11A, NR4A2, ESM1, DMRTA2, NRIP1, ATP2B2,
PCSK2, MOB1B, RRAGD, MOSMO, ANKRD12, ATG4C, ADIPOR2, SLC2A12, CMIP, ACVR2B, EZR, ANKRD11, PAPPA, RAB21, PPP3R1, PRRX1, PIAS3, MID2, PMEPA1, GLDC, CTNND1, FNBP1L, YIPF2, PPP1R13B, RNGTT,
BBX, STRN3, ZBTB44, C11orf87, DENND6A, MYT1L, BRWD3, PARP8, NUDT3, RPS10-NUDT3, CDC42EP3, ZNF609, ARMC8, GAB1, MRTFA, AGFG2, TMEM132B, ERO1A, FOSB, SORT1, DBT, ADGRL2, PRTG, WDR82, COL4A1,
GSK3B, SLC2A1, SAMD4B, ITCH, CELSR1, ZFTA, LGR4, ZNRF1, MEF2C, ZBTB7A, TCF7L2, HAPLN1, UBTF, MBNL3, SPRED1, DGKG, MPPED2, NRXN1, RASAL2, AMMECR1, OSBP, FAM120C, PREX1, SATB2, HIPK1,
BAZ2A, RTN4RL1, SH3RF3, DCLK1, GARIN5B, MAFG, PDE4B, ZC3H7B, KLF12, CCSER2, DDX3X, NCALD, MAFB, CREBBP, SNTB1, TRAK2, NR2F2, TSHZ2, PTEN, TBC1D15, VCP, CSNK1G1, WNT5A, CPEB2, MBNL2,
MATR3, PDE4D, MAP3K3, MEF2A, RBM3, FBXO33, AEBP2, DIP2A, C3orf70, IQGAP1, DCAF5, CLCN5, MXD1, SRCIN1, ZNF449, VEGFA, ACSL4, UBXN7, PPP1R9A, ERG, SNX27, STRN, GARRE1, ZFAND5, SHANK2,
MAF, NOL4L, NUFIP2, TMEM64, RBM27, QKI, RCOR1, BCL11A, ELL2, DGKB, NR3C1, NFAT5, BCL11B, ZHX3, PPARGC1A, FRMPD4, MFAP3L, CBL, BRD3, RUNX1, HNRNPU, SYT2, CCDC6, IGF2BP1, IPO7,
CDON, HLF, RAB6B, B4GALT5, USP9X, PRRC2B, ITPR2, CREBRF, NFIA, TNRC6C, TRDMT1, BNC2, SIX4, SORL1, ELFN2, ZNF148, DCC, TNPO1, LGALSL, ESR1, LIN7C, LIN54, RUNX1T1, DTX4, BCL2,
ITPRIPL2, RAB8B, SP4, CNOT6L, AGPAT5, DCDC2

Set: hsa-miR-410
microRNA 410. microRNAs (miRNAs) are short (20-24 nt) non-coding RNAs that are involved in post-transcriptional regulation of gene expression in multicellular organisms by affecting both the stability and translation of mRNAs. miRNAs are transcribed by RNA polymerase II as part of capped and polyadenylated primary transcripts (pri-miRNAs) that can be either protein-coding or non-coding. The primary transcript is cleaved by the Drosha ribonuclease III enzyme to produce an approximately 70-nt stem-loop precursor miRNA (pre-miRNA), which is further cleaved by the cytoplasmic Dicer ribonuclease to generate the mature miRNA and antisense miRNA star (miRNA*) products. The mature miRNA is incorporated into a RNA-induced silencing complex (RISC), which recognizes target mRNAs through imperfect base pairing with the miRNA and most commonly results in translational inhibition or destabilization of the target mRNA. The RefSeq represents the predicted microRNA stem-loop. [provided by RefSeq, Sep 2009] (NCBI Entrez Gene Database, 574434)
Link: http://www.targetscan.org/cgi-bin/targetscan/vert_70/targetscan.cgi?mirg=hsa-miR-410
